microRNA set: mitochondrial citrate transmembrane transport (GO:0006843)
Species: Homo sapiens
Database: miEAA, GO Annotations indirect mature

microRNAs (10):
- hsa-miR-615-3p
- hsa-miR-744-5p
- hsa-miR-296-3p
- hsa-miR-324-3p
- hsa-miR-877-5p
- hsa-miR-125b-5p
- hsa-miR-1-3p
- hsa-let-7b-5p
- hsa-let-7c-5p
- hsa-miR-335-5p
